# regulation of ceramide biosynthetic process

Organism: Rattus norvegicus
Source: Gene Ontology annotations
Aspect: biological process
Evidence codes: IEA electronic annotation; ISO sequence orthology; ISS sequence or structural similarity

Any process that modulates the frequency, rate or extent of a ceramide biosynthetic process.

Genes annotated directly (2):
- Paqr4 (progestin and adipoQ receptor family member 4): involved in, IEA; ISO
- Prkcd (protein kinase C, delta): involved in, ISS; ISO

Further genes annotated to more specific terms (13):
Ccn1 Enpp7 Gltp Ormdl1 Ormdl2 Ormdl3 Pla2g6 Sgms1 Sirt3 Smpd3 Sphk1 Sphk2 Znf750

Identifier: GO:2000303
Synonyms: regulation of ceramide anabolism; regulation of ceramide biosynthesis; regulation of ceramide formation; regulation of ceramide synthesis
Parent terms: is a regulation of sphingolipid biosynthetic process
Regulates: regulates ceramide biosynthetic process
Child terms with annotated genes: regulation of glucosylceramide biosynthetic process (2); negative regulation of ceramide biosynthetic process (4); positive regulation of ceramide biosynthetic process (8)
